Organism: Dictyostelium discoideum
Source: Gene Ontology annotations
Aspect: biological process
Evidence codes: IBA biological aspect of ancestor; IEA electronic annotation

Genes annotated directly (4):
- dcd2B (neutral/alkaline nonlysosomal ceramidase family protein): involved in, IBA
- dcd2A (acid ceramidase): involved in, IBA
- DDB_G0270106 (hypothetical protein): involved in, IBA
- DDB_G0294553: involved in, IEA

GO term: long-chain fatty acid biosynthetic process
The chemical reactions and pathways resulting in the formation of a long-chain fatty acid. A long-chain fatty acid has an aliphatic tail containing 13 to 22 carbons.
Identifier: GO:0042759
Synonyms: long-chain fatty acid anabolism; long-chain fatty acid biosynthesis; long-chain fatty acid formation; long-chain fatty acid synthesis
Parent terms: is a long-chain fatty acid metabolic process; is a fatty acid biosynthetic process
